Organism: Homo sapiens
Source: Harmonizome dataset COMPARTMENTS Text-mining Protein Localization Evidence Scores
Set type: cellular component
Association: protein-cellular component associations from automated text-mining of biomedical literature
Measurement: association by text-mining

Genes (18):
NUMB, STAU1, MAPRE1, SMUG1, ITGA3, ANLN, GUK1, APC, MYO6, STK11, MYL12A, NOTCH1, PON1, MAPT, DAG1, BECN1, DCTN1, HMOX1

Gene list: basal cortex
The region that lies just beneath the plasma membrane on the basal edge of a cell. (Gene Ontology, GO_0045180)
